Disease: patterned macular dystrophy
Species: Homo sapiens
Database: Alliance of Genome Resources disease annotations
Description: A macular degeneration characterized by abnormal accumulation of lipofuscin in the retinal pigment epithelium in a distinct pattern, patterns include; reticular ('fishnet-like'), macroreticular ('spider-shaped'), and butterfly-shaped.
Identifier: DOID:0060863
Synonyms: butterfly dystrophy of retinal pigment epithelium; butterfly-shaped pigmentary macular dystrophy; butterfly-shaped pigment dystrophy of the fovea; patterned dystrophy of retinal pigment epithelium
Parent terms: is a dystrophies primarily involving the retinal pigment epithelium; is a macular degeneration
Child terms with annotated genes: patterned macular dystrophy 2 (1); patterned macular dystrophy 3 (1); patterned macular dystrophy 1 (1)
Evidence codes: IAGP association of genotype and phenotype

Associated genes (2):
- HTRA1 (HtrA serine peptidase 1): implicated, IAGP PMID:22893068
- PRPH2 (peripherin 2): implicated, IAGP PMID:8485574; IAGP PMID:17031298; IAGP PMID:15370544; 1 more

Further genes annotated to more specific terms (2):
- CTNNA1 (catenin alpha 1)
- MAPKAPK3 (MAPK activated protein kinase 3)
